Gene set: TSPAN7
Species: Homo sapiens
Database: Harmonizome dataset Pathway Commons Protein-Protein Interactions
Description: tetraspanin 7. The protein encoded by this gene is a member of the transmembrane 4 superfamily, also known as the tetraspanin family. Most of these members are cell-surface proteins that are characterized by the presence of four hydrophobic domains. The proteins mediate signal transduction events that play a role in the regulation of cell development, activation, growth and motility. This encoded protein is a cell surface glycoprotein and may have a role in the control of neurite outgrowth. It is known to complex with integrins. This gene is associated with X-linked mental retardation and neuropsychiatric diseases such as Huntington's chorea, fragile X syndrome and myotonic dystrophy. [provided by RefSeq, Jul 2008] (NCBI Entrez Gene Database, 7102)
Link: http://www.ncbi.nlm.nih.gov/gene/7102
Set type: interacting protein
Association: protein-protein associations from low-throughput or high-throughput protein-protein interaction data
Measurement: association by data aggregation

Genes (8):
- BBS1 (Bardet-Biedl syndrome 1)
- FYTTD1 (forty-two-three domain containing 1)
- ITGA3 (integrin subunit alpha 3)
- RBL1 (RB transcriptional corepressor like 1)
- CACNA1A (calcium voltage-gated channel subunit alpha1 A)
- CREB3 (cAMP responsive element binding protein 3)
- ITGB1 (integrin subunit beta 1)
- KPTN (kaptin, actin binding protein)
